Gene set: MM485
Species: Homo sapiens
Database: Harmonizome dataset DepMap CRISPR Gene Dependency
Description: Melanoma cell line (Cancer Dependency Map)
Link: https://depmap.org/portal/cell_line/ACH-001973
Set type: cell line
Association: gene-cell line associations by sensitivity of cell line to gene knockdown
Measurement: relative cell proliferation

Genes (749):
DNAJC5, CD40LG, LRRC3, HTN3, KRTAP6-1, RTN1, SRGAP3, TF, DLC1, HBM, CIMIP4, HS3ST3B1, FUOM, SAR1B, MBL2, PABIR3, IDUA, CDC42EP1, LIPM, BRINP1, CYP7B1, TEKTL1, REG1B, PPP1R3C, STX17,
FAM111B, KAZALD1, ATP7B, KRT81, NOVA2, VKORC1, CPA4, FPR2, ZNF597, MUC12, ASPHD2, DNASE2B, MLPH, DSC2, OR52J3, PGAM4, OR6N2, INHBC, SERPINB1, CLDN23, GDA, PTGDR2, ST8SIA6, FBXO44, RFLNA,
TPSD1, GSTM1, TTC38, TMPRSS11E, CCDC170, GADD45B, NR2C1, LGMN, C1orf141, LBX1, SLC32A1, TPRG1, ANKRD53, FAM184A, CSRNP1, HLA-E, SLC24A4, NHERF2, ABI3, NUDT10, BMP8A, ZIK1, SFT2D1, USH2A, KRT85,
UPK3A, ZDHHC3, CDKN2A, APOE, KRT27, SLC47A1, IRX2, KBTBD7, APCS, BTN3A3, OR10G8, RTN2, ART1, SLC4A4, COL25A1, COMMD4, TUBB4A, FIBP, PRRC2B, ZIC4, ANKZF1, TSKS, MAP2K4, DBNDD2, HOXD10,
POF1B, EPM2A, PRR32, FBLN5, ADGRE3, CACNA2D3, GABARAPL2, SMIM10, HELZ, ETFB, ELOVL3, ABHD16B, RGS6, SDR39U1, ONECUT2, LPCAT3, RTL8A, GOLIM4, KCNT2, TAL1, DPF3, TSNAX, OR8K1, B4GALNT4, CATIP,
IFIT5, KRTAP19-5, GPR141, RCN2, SMPX, CAPNS1, ATP10B, COL9A3, SEMA4F, AK3, SERHL2, PLEKHA6, RTL8C, RAB3D, COL21A1, EPM2AIP1, DUSP28, IER5L, PFN3, VSTM5, TRPM4, TRIM8, ADRB2, FAM167B, TWF2,
CLDN12, GARIN2, MYNN, AQP11, SIX1, ASB1, NCOA1, TMEM158, CLEC3A, MZB1, ROR2, GALNT15, SYTL1, CYP1B1, SULT1C4, DEFB136, MATN4, PCDHA1, SULT1C3, WASHC2A, SLC16A7, ISM2, NEMF, SOX14, EMC10,
GNG11, OR10K1, SMTN, OR51M1, NMBR, RPS6KA3, THEM6, MORC3, HSF4, CPB2, ACOX2, ETAA1, SYDE2, PDK3, CASP6, SCN4B, AVPI1, KLRC2, NBEA, SRSF4, MTDH, IRGQ, FIGLA, SLC67A2, SYTL4,
NLN, RNF208, H3C10, HLA-DQB2, WWP2, KIAA0232, SLC67A1, METTL24, ELFN2, SUSD5, BMP2K, NUP210L, OR2A5, AZIN1, ZNF585A, OR1L6, BCAS3, SLC9A3, MAP3K13, AKR1B1, LIMS2, TMEM89, RNF151, LDAF1, MYLK,
DNAJC25, RHOBTB3, RTL8B, MROH6, PRKAG3, COL13A1, CYP21A2, AMMECR1L, OR2T12, NUFIP2, PLPPR5, CPT1A, KLF6, OR9I1, NXNL2, TMEM218, OR1L4, GARNL3, SNN, APOBEC3B, HSPA6, SSX7, SGCE, LGALS13, CALU,
AXIN2, MYO1E, KCNA3, NSMAF, KCNH2, OOSP2, CHRDL2, ASGR1, STT3B, AP3D1, DSG3, TNC, UGCG, CARF, STAC2, FBXO6, REEP1, MTHFD2, NRAS, ACADVL, AKAP3, GPR153, SCNN1D, TMEM234, ADAMTS20,
CHID1, KCNJ3, GSR, NCLN, GAL3ST3, NEK7, ODF4, CBLN2, LEMD1, PANX2, LYSMD2, NAP1L5, DUSP4, GPA33, APEX1, GLUD1, ZAR1L, HOXA6, PFKFB1, NAGS, ZC3H12B, RAF1, PPM1N, PIGK, PANX1,
TAF1L, NUDT16, ZNF524, DSPP, WDR27, CCSAP, LDOC1, GTF2IRD1, CNNM3, S1PR5, GNAQ, PHLDA3, NUDT7, OPALIN, HOXB4, EREG, NYX, DHRS4L2, H3C1, SRSF5, ENTR1, ADAM2, TMX4, KCNQ5, EVX1,
LRRCC1, SPAG1, PVR, EPB42, DEPTOR, JKAMP, RBM15B, TSPAN2, SPRYD3, ZNF419, PARP6, SCRT1, FHL3, SOX10, SIRPD, H3C12, BTBD9, IFNA7, STK11IP, TMOD3, CCDC88A, KIF2B, TJP2, FAM170B, FBN3,
FAM168B, BPNT2, SLIT1, EVC, RXYLT1, SLC35D2, CLXN, RABL6, WDTC1, EPHB6, HYI, GREM1, UQCC1, TMEM132B, MGP, TMEM63A, SIT1, ATP6V0D2, CHI3L2, PIK3AP1, MITF, NIPAL2, GUCY1B1, C11orf24, DMAC2L,
CMYA5, AGTR1, EEF1AKMT3, GCDH, NF2, SSTR4, HEATR6, SGMS1, ERI2, CC2D2B, TMEM247, OR1L3, OR2AG1, COLGALT2, HCCS, SPTB, IL17D, CERK, ORMDL1, KIAA1549, PEX11B, GHR, DRP2, TRIML2, INTU,
ZNF580, AKTIP, FPR1, GPR87, RNF10, OR4S2, AQP1, GAS1, CAPS2, CD80, RNASE6, NFATC3, FOXA1, HMGCLL1, DNAJC13, OR8H1, TRIM16, DNAH2, LVRN, OSER1, SPNS1, BRWD1, NCF2, USP32, KAT2B,
C10orf67, COL5A1, SLIRP, ACKR1, PTPN4, GP5, NAA38, CHRAC1, CEP290, ZNF547, PCDHB13, SDF2L1, DDRGK1, PRKCE, C16orf95, NKX2-8, TGFBI, MT1F, ABLIM1, HSD17B6, MAFF, ELOA, CIDEB, TMEM70, C8orf58,
CNOT6L, FERD3L, FXYD5, MROH7, RRP36, CD302, ELOVL1, EOMES, SLC35A4, STK3, DNAJC18, OR1L1, OCIAD2, CDK16, DAOA, DACT1, DEFB114, NALCN, SP110, MAPK1, SMIM9, SRM, CD163, CALHM1, ACTL10,
RNF157, STRC, RBM12, NECAB2, MYPN, PPP4R1, P2RX4, SIRT6, BARHL2, CXCL16, RRP8, PRM2, INPPL1, COQ5, MLX, H2BC18, CLDN19, BTBD10, CARD18, C11orf42, RAB22A, RGS20, SEC16B, LIPH, SERPINA12,
GPR84, EGLN1, OR5K1, TICAM1, EEF1A2, PDXK, CCDC42, CATSPER3, H4C7, DPH6, RNF31, BHLHE41, SHOC2, AKAP10, GOLT1B, TNFRSF11A, EPHB4, BID, COL5A2, MERTK, PRG2, RAB6B, PODN, PIP4P2, ODF1,
BRD1, PCSK4, RBMXL2, DEFB112, SLC22A1, OR7E24, CAPN2, RPS6KL1, KLHL20, ITGA9, AMIGO2, NPHS2, STAU2, SEMA4G, RAB8A, CAPNS2, NLRP8, SNX30, DNASE1, SEC31B, RCAN1, MMEL1, ECI2, MT1X, DYRK3,
BOC, NUDT16L1, EIF4EBP2, ZNF134, RSPH9, PLD4, TLR7, FEM1C, PNPLA5, GABRA1, PCDHA4, ZNF367, OR2H1, C10orf71, GLIPR1L2, POLR3G, SLC6A17, LRRC27, CPZ, CASTOR1, DOK6, OVGP1, KRT6A, CD9, BIK,
RFX4, ZNRF2, H3C6, SETD2, PRKACB, TUBA3C, PGR, PLEKHG3, ACSS2, RBM46, PNPLA4, TMEM143, USP20, SLC13A1, PKLR, DOLK, ATP8A1, IL7, SEL1L3, SCN3B, TEX15, CALHM6, HOMER2, IL17RB, CKAP4,
DERL3, MYOZ1, ITGBL1, OR52W1, TSLIG3C, PHF21B, AKAP12, LRRC51, GFOD1, KRTAP9-6, CCR1, HLTF, TNNI3K, HEPACAM, DOCK6, LZTS2, KIRREL1, PRPS1L1, RNF126, CLEC7A, NR0B1, MYCBP, CHST11, FAM234B, CAPN7,
RBM15, DNM3, TJAP1, PAPPA2, CXCR4, XIRP2, IRX6, TMC5, ROR1, CDC42EP2, AP5M1, CD1A, MAP3K4, XAGE3, SLC39A8, FKBP1A, ANKRD6, CPNE6, TMEM63C, TBC1D22B, PDE4C, NMNAT1, RPEL1, OR2L3, JUNB,
TMEM150A, ISM1, HPSE2, GPRC5C, PTK7, GAL3ST4, H4C2, DCAF8L2, ADCY9, CSN3, RFWD3, NEK1, MNMIP1, RNF111, STK35, LMTK3, SOX9, TCF20, ARMCX6, MMP11, SLC29A3, ADH7, MUC21, FAM217A, RNF166,
ZNF726, ENPP7, ARL8B, TMEM223, PTDSS1, PLAAT5, TRIR, PALLD, XRCC1, SGK2, VPS53, FLT1, SHROOM3, FMNL3, AXL, ABHD1, IL5, PANX3, OPTC, SLC38A2, SESN2, ZNF560, TARM1, PITHD1, ZNF587B,
MAGEB16, CDCP1, MMGT1, CLEC4E, RPS6KB1, NGB, PERP, ATOSB, SLC5A11, ZBTB49, SHC3, AKAP4, PGLS, LOX, ETFRF1, EMC6, SMYD2, GPX5, CEP250, TPBG, RAP1GAP, OR8G5, DET1, PIH1D2, TMEM185B,
ST6GALNAC4, CAPN13, HEY1, NAV2, CLPTM1, CTTNBP2NL, SLC6A5, LILRB5, SLC25A22, OR5H6, ASIC2, HTRA2, SEMA3A, SLC2A5, ZNF280C, USP18, RIMBP2, PAX3, APH1A, BBS10, DRD1, BTN1A1, PAAF1, PILRA
